protein kinase activity (GO:0004672)
Caenorhabditis elegans, WormEnrichr library GO Molecular Function AutoRIF

Set type: genes linked to the term through PubMed papers that mention both

Genes (27):
- skn-1 (BZIP domain-containing protein;Protein skinhead-1)
- sek-1 (Dual specificity mitogen-activated protein kinase kinase sek-1)
- efk-1 (Eukaryotic elongation factor 2 kinase)
- lrk-1 (Leucine-rich repeat serine/threonine-protein kinase 1)
- hal-3 (uncharacterized protein)
- hsp-70 (Heat shock protein 70)
- sepa-1 (Protein sepa-1)
- dod-24 (CUB-like domain-containing protein)
- mxl-2 (Max-like protein homolog 2)
- pha-4 (Defective pharyngeal development protein 4)
- clec-60 (VWFA domain-containing protein)
- daf-1 (Cell surface receptor daf-1)
- nhr-62 (NR LBD domain-containing protein;Nuclear hormone receptor family member nhr-62)
- let-363 (Target of rapamycin homolog)
- mel-26 (Protein maternal effect lethal 26;Protein roadkill)
- nsy-1 (Mitogen-activated protein kinase kinase kinase nsy-1;mitogen-activated protein kinase kinase kinase)
- lin-45 (Raf homolog serine/threonine-protein kinase)
- atf-7 (Transcription factor atf-7)
- npp-11 (Nsp1_C domain-containing protein)
- sbp-1 (Processed sterol regulatory element binding protein sbp-1)
- daf-16 (Forkhead box protein O)
- daf-2 (Insulin-like receptor subunit beta;Protein kinase domain-containing protein;receptor protein-tyrosine kinase)
- gcy-35 (Guanylate cyclase domain-containing protein;Soluble guanylate cyclase gcy-35)
- egl-4 (cGMP-dependent protein kinase;cGMP-dependent protein kinase egl-4)
- hlh-30 (Helix-loop-helix protein 30)
- let-23 (Receptor tyrosine-protein kinase let-23;receptor protein-tyrosine kinase)
- let-60 (Ras protein let-60)
